# vulval cell

Organism: Caenorhabditis elegans
Source: WormBase anatomy annotations

Hermaphrodite vulva

Genes expressed here (6):
- R12E2.7 (uncharacterized protein): WBPaper00005281
- mab-5 (Homeobox protein mab-5): WBPaper00001798
- nhr-57 (Nuclear hormone receptor family member nhr-57): WBPaper00056812
- perm-5 (PERMeable eggshell): WBPaper00005281
- pepm-1 (Aminopeptidase N-like N-terminal domain-containing protein): uncertain, WBPaper00005281
- W05B10.4 (Ras-associating domain-containing protein): WBPaper00005281

Identifier: WBbt:0004447
Parent terms: is a vulval syncytia precursor
